ZNF497 (zinc finger protein 497)
Homo sapiens, ChEA3 tissue library, adipose

Content: genes co-expressed with the factor in samples of this tissue

Co-expressed genes (300):
P3H1 B3GNT9 NCDN MINAR1 CHPF2 XXYLT1 SEC61A1 TMED3 SLC35B2 NIPSNAP1 TRAF4 ZNF425 GPSM1 FKBP10 GPX8 NAT14 SNPH ALDH18A1 TRAF7 CPLANE2 CCDC78 NT5DC2 TBL2 UBFD1 PYCR1
NUDT11 DDOST OSTC PIK3R2 RAB34 TNFRSF10B LRRC8E AP1S1 MAGED4 CERCAM CHPF GALNT2 PCDHGB4 P3H4 ZNF229 TXLNA MAGED1 ALG1 COPG1 ZNF668 CBX8 COL5A2 B3GALT6 TRAM2 POGLUT2
ELOVL4 SRPRB PRMT6 AEN TMEM263 SEPTIN9 PRDX4 ARSJ POPDC3 CCDC8 DDB1 RHBDL1 MAGED4B ELK1 TM9SF1 MAPK12 TSPAN5 COL1A2 TMEM198 POLR3D SHISA4 CDKN2A SIX4 LRRC42 RPS19
RPL32P29 ALG2 SERPINH1 MEIS3 IGF2BP2 NRSN2 GPX7 KDM5B TLCD3A MORF4L2 ZNF771 BBC3 SLC2A10 TIGD5 AP2A1 ZMAT3 YIF1B PLOD1 ST6GALNAC4 PLIN3 COL3A1 TRIM32 SHMT2 SIGMAR1 ZNF408
LLGL1 MINPP1 CBX6 ZMYND19 NCS1 WASF1 CUL7 HIF1A USP35 NAB2 ARMCX2 BAX SMPD1 SUMF2 BLOC1S4 SLC26A6 FKBP14 CNN2 SLC35A2 LRRC41 GLB1 GJD3 KCTD17 FBXW9 ERBB2
FAM171B SNAP47 SCRN1 P3H3 PFKM CKAP4 HAGHL PGAP6 CALU FAM53A SPINDOC YIF1A LOXL1 SPRN ERGIC1 BMP1 HARBI1 SUGCT CCNE1 TP53RK UBE2Z IGF2BP3 SPATA18 PFN2 FZD2
ARSB TMEM115 CDK5 EVA1B TCTN3 SMG8 GPC1 GMPPA FAF2 P4HB CFAP119 DZIP1 FEZ1 HPS6 IGF2BP1 MRC2 SQLE ZFP69B RUVBL1 NIBAN2 TWSG1 TEKTIP1 NSF TLCD5 EXT2
DEPDC7 NACC1 PTK7 GSR DIABLO GDF5 GTF3C1 BEX3 SESN2 CANT1 TLCD1 PARS2 DDX31 TPM2 COPB2 MAN1B1 ASAP3 VPS18 LPAR1 TIGAR SEC24D FIBIN KTI12 EFNA4 PDIA5
AP2S1 LMAN2 THG1L PRSS12 CHST10 MARVELD1 POLH GNB1L SLC1A1 ANKRD34A EMILIN1 KCTD5 FBXO10 SLC22A17 RPN2 RP11-598P20.3 VAX2 TMEM39A PDLIM4 ZNF837 HEPH KIF3C MYDGF TRNP1 SNRPN
SERINC2 EVI5L JAM3 SPATA31H1 SPOCK1 DYNLT2B EPS8L2 YARS1 SOX12 IKBIP PCOLCE SLC39A13 ADAM9 FIBP FOXD1 ERGIC3 PHF23 TOR1A SEC13 BAG2 CCT3 SLC9D1 ZNF581 MPZL1 SERP2
VEPH1 IFI27L2 RPN1 GDF11 GPR39 NSMF CENPBD2P SFXN1 STT3A PTTG1IP FAS DNAAF2 SMIM13 FKRP ABCF2 TP53I3 TRIM46 ERCC2 AHCY PTDSS1 SEC31A DPCD P4HA2 MAP1A FAM86JP
PCDHGA4 ARHGEF18 DKK3 YIPF5 DDAH1 ALG1L6P SLC31A1 CCDC74A RAB11FIP5 PITPNM1 FNDC10 NUDT4B NUDT4P2 ACTL10 TXNDC5 HSD11B1L COPB1 SSR3 TTLL12 SSR4P1 S100A3 LRRC59 SRXN1 MFAP2 TOMM34
